Organism: Homo sapiens
Source: Harmonizome dataset PhosphoSitePlus Phosphosite-Disease Associations
Set type: disease
Association: protein-disease associations where mutation of phosphosite on protein is implicated in disease
Measurement: association by literature curation

Genes (1):
- KRT18 (keratin 18)

Gene list: hepatitis B
A viral infectious disease that results_in inflammation located_in liver, has_material_basis_in Hepatitis B virus, which is transmitted_by sexual contact, transmitted_by blood transfusions, and transmitted_by fomites like needles or syringes. The infection has_symptom fever, has_symptom fatigue, has_symptom loss of appetite, has_symptom nausea, has_symptom vomiting, has_symptom abdominal pain, has_symptom clay-colored bowel movements, has_symptom joint pain, and has_symptom jaundice. (Human Disease Ontology, DOID_2043)
